GO term: deoxyribonuclease I activity
Species: Macaca mulatta
Database: Gene Ontology annotations
Description: Catalysis of the endonucleolytic cleavage of DNA to 5'-phosphodinucleotide and 5'-phosphooligonucleotide end products.
Identifier: GO:0004530
Parent terms: is a DNA endonuclease activity, producing 5'-phosphomonoesters
Aspect: molecular function
Evidence codes: IBA biological aspect of ancestor; IEA electronic annotation

Genes annotated directly (1):
- DNASE1 (deoxyribonuclease 1): enables, IBA; IEA

Genes annotated directly: enables, IBA (4):
- DICER1 (dicer 1, ribonuclease III)
- DNASE1L1 (deoxyribonuclease 1 like 1)
- DNASE1L2 (deoxyribonuclease 1 like 2)
- DNASE1L3 (deoxyribonuclease 1L3)
